# ILsoDR(WBbt:0004519)

Organism: Caenorhabditis elegans
Source: WormEnrichr library Anatomic Associations WormBase 2018
Set type: genes associated with an anatomical structure

Genes (10):
lev-8 ets-4 inx-13 itx-1 inx-8 dpy-31 wrt-6 ptr-10 inx-12 pnc-1
